mitochondrial permeability transition pore complex (GO:0005757)
Homo sapiens, miEAA, GO Annotations indirect mature

microRNAs (79):
hsa-let-7b-5p hsa-miR-1-3p hsa-miR-106a-5p hsa-miR-106b-5p hsa-miR-10a-5p hsa-miR-10b-5p hsa-miR-122-5p hsa-miR-124-3p hsa-miR-125b-5p hsa-miR-126-5p hsa-miR-128-3p hsa-miR-1301-3p hsa-miR-148a-3p hsa-miR-148b-3p hsa-miR-15b-5p hsa-miR-16-2-3p hsa-miR-16-5p hsa-miR-17-5p hsa-miR-181a-5p hsa-miR-193a-3p hsa-miR-193b-3p hsa-miR-195-3p hsa-miR-197-3p hsa-miR-20a-5p hsa-miR-20b-5p
hsa-miR-21-5p hsa-miR-214-3p hsa-miR-216a-3p hsa-miR-26a-5p hsa-miR-27a-3p hsa-miR-27b-3p hsa-miR-298 hsa-miR-29a-3p hsa-miR-30a-5p hsa-miR-3156-5p hsa-miR-3198 hsa-miR-32-3p hsa-miR-320a-3p hsa-miR-320c hsa-miR-331-3p hsa-miR-335-5p hsa-miR-338-5p hsa-miR-34a-5p hsa-miR-361-5p hsa-miR-365a-3p hsa-miR-3681-3p hsa-miR-4438 hsa-miR-4476 hsa-miR-4477a hsa-miR-4678
hsa-miR-4691-5p hsa-miR-4695-3p hsa-miR-4711-5p hsa-miR-4733-5p hsa-miR-4775 hsa-miR-4781-5p hsa-miR-4793-5p hsa-miR-4795-3p hsa-miR-5007-5p hsa-miR-504-5p hsa-miR-513a-5p hsa-miR-5196-3p hsa-miR-519d-3p hsa-miR-590-3p hsa-miR-615-3p hsa-miR-625-5p hsa-miR-636 hsa-miR-665 hsa-miR-6787-3p hsa-miR-6792-3p hsa-miR-6876-5p hsa-miR-7-5p hsa-miR-7112-3p hsa-miR-744-5p hsa-miR-766-3p
hsa-miR-766-5p hsa-miR-877-5p hsa-miR-92b-3p hsa-miR-93-5p
